Set: PMC9052922-2020 267096 NAPOLI TABS7 SUPPL.xlsx-EnrichR PT-TTK Bound TTK
Species: Homo sapiens
Database: Enrichr library Rummagene kinases
Study: PMC9052922
Set type: gene sets mined from supplementary tables of open-access papers
Resource: https://rummagene.com/

Genes (15):
CSE1L DEPDC1 DESI2 DLGAP5 DTL FANCD2 LIN9 MIS18BP1 MSH2 NCAPG NIF3L1 SMC2 SRSF10 VRK1 XPO1
